Organism: Mus musculus
Source: Gene Ontology annotations
Aspect: biological process
Evidence codes: IEA electronic annotation; IMP mutant phenotype; ISO sequence orthology

Genes annotated directly (5):
- Ucn (urocortin): involved in, ISO; IEA
- Mc4r (melanocortin 4 receptor): involved in, IMP PMID:9019399; ISO
- Trh (thyrotropin releasing hormone): involved in, ISO; IEA
- Ceacam2 (CEA cell adhesion molecule 2): acts upstream of or within, IMP PMID:20381490
- Nmu (neuromedin U): involved in, ISO; IEA

Genes annotated directly: involved in, ISO (7):
Crhr1, Crhr2, Esr2, Ins1, Ins2, Insr, Retn

Further genes annotated to more specific terms (12):
- Cartpt (CART prepropeptide)
- Cck (cholecystokinin)
- Crh (corticotropin releasing hormone)
- Fto (FTO alpha-ketoglutarate dependent dioxygenase)
- Lepr (leptin receptor)
- Napepld (N-acyl phosphatidylethanolamine phospholipase D)
- Npsr1 (neuropeptide S receptor 1)
- Npy2r (neuropeptide Y receptor Y2)
- Pomc (pro-opiomelanocortin-alpha)
- Pyy (peptide YY)
- Rspo1 (R-spondin 1)
- Ttc21b (tetratricopeptide repeat domain 21B)

GO term: negative regulation of feeding behavior
Any process that stops, prevents or reduces the frequency, rate or extent of feeding behavior.
Identifier: GO:2000252
Synonyms: negative regulation of behavioral response to food; negative regulation of behavioural response to food; negative regulation of feeding behaviour
Parent terms: is a negative regulation of behavior; is a regulation of feeding behavior
Regulates: negatively regulates feeding behavior
Child terms with annotated genes: negative regulation of eating behavior (14)
